# doxorubicin pharmacodynamics pathway

Organism: Rattus norvegicus
Source: Rat Genome Database Pathway Ontology annotations
Evidence codes: ISO sequence orthology

The pathway of doxorubicin-target interaction and of the biochemical or physiological responses to drug. Doxorubicin is used as a chemotherapeutic agent for the treatment of many cancers. Its use is restricted by the serious cardiotoxic effects it exerts. Genetic variations can cause differences in the response of the organism to the drug.

Genes annotated directly (2):
- Top2a (DNA topoisomerase II alpha): ISO PMID:25895646
- Top2b (DNA topoisomerase II beta): ISO PMID:25895646

Identifier: PW:0001566
Parent terms: is a doxorubicin drug pathway
